Organism: Gallus gallus
Source: Gene Ontology annotations
Aspect: biological process
Evidence codes: IBA biological aspect of ancestor; IDA direct assay

Genes annotated directly (2):
- AIDA (axin interactor, dorsalization associated): involved in, IBA
- PDCD4 (programmed cell death 4): involved in, IDA PMID:15334056

GO term: negative regulation of JUN kinase activity
Any process that stops, prevents, or reduces the frequency, rate or extent of JUN kinase activity.
Identifier: GO:0043508
Synonyms: down regulation of JNK activity; down-regulation of JNK activity; downregulation of JNK activity; negative regulation of JUNK activity
Parent terms: is a negative regulation of MAP kinase activity; is a regulation of JUN kinase activity; is a negative regulation of JNK cascade
